# eruption

Organism: Homo sapiens
Source: Harmonizome dataset GeneRIF Biological Term Annotations
Set type: biological term
Association: gene-biological term associations from literature-supported statements describing functions of genes
Measurement: association by literature curation

Genes (13):
IL1A, RUNX2, GSTP1, PTH1R, IFNG, HLA-B, TNFRSF8, GSTM1, FAM20A, GSTT1, IL18, IL1RN, IL1B
